P5m fiber tract founder cluster
Drosophila melanogaster, FlyBase phenotype annotations (phenotypic class, or the anatomical structure affected)

The P5m fiber tract founder cluster is located in the posterior-ventral region of the protocerebrum, adjacent to the optic lobes. Along with founder clusters P4l and P5l, fibers developing from the P5m fiber tract founder cluster pioneer a lateral component of the protocerebral connective.

Identifier: FBbt:00001616
Parent terms: is a protocerebral embryonic fiber tract founder cluster

Genes whose perturbation gives this phenotype (1):
- so (sine oculis): so<unspecified> PMID:18089014
